# congenital disorder of glycosylation type IIz

Organism: Rattus norvegicus
Source: Rat Genome Database disease ontology annotations
Evidence codes: ISO sequence orthology

A congenital disorder of glycosylation type II that is characterized by poor overall growth, severe global developmental delay, seizures, contractures, hypotonia, spasticity, and brain imaging abnormalities and that has material basis in homozygous mutation in the CAMLG gene on chromosome 5q23.

Genes annotated directly (1):
- Camlg (calcium modulating ligand): ISO from OMIM; ISO from ClinVar PMID:25741868

Identifier: DOID:0051053
Synonyms: CDG2Z; CDG IIz; CDGIIZ
Parent terms: is a congenital disorder of glycosylation type II; is a autosomal recessive disease
